Organism: Homo sapiens
Source: Harmonizome dataset PFOCR Pathway Figure Associations 2024
Set type: pathway
Association: protein-pathway associations extracted from figures in published literature
Measurement: association by literature curation

Genes (14):
IL11, ICAM1, CXCL12, FGF2, STAT3, MMP9, HIF1A, MT-CO2, IL6, IL10, TWIST1, SOCS3, CCND1, MMP2

Gene list: PMC2887830__F2
Regulation of intracellular Stat3 signalling (Pathway Figure Optical Character Recognition, )
Study: PMC2887830
Link: https://pfocr.wikipathways.org/figures/PMC2887830__F2.html
